Gene list: Thiel-Behnke Corneal Dystrophy
Species: Homo sapiens
Database: Harmonizome dataset DisGeNET Gene-Disease Associations
Description: Thiel-Behnke corneal dystrophy (TBCD) is a rare form of superficial corneal dystrophy characterized by sub-epithelial honeycomb-shaped corneal opacities in the superficial cornea, and progressive visual impairment. (Orphanet Rare Disease Ontology, Orphanet_98960)
Link: https://www.disgenet.org/browser/0/1/0/C1562894
Set type: disease
Association: gene-disease associations curated from genetic association studies
Measurement: genetic association by data aggregation from genome-wide association and other genetic association studies

Genes (11):
- ACOT8 (acyl-CoA thioesterase 8)
- TRMO (tRNA methyltransferase O)
- COL17A1 (collagen type XVII alpha 1 chain)
- AZI2 (5-azacytidine induced 2)
- TGFBI (transforming growth factor beta induced)
- NAP1L1 (nucleosome assembly protein 1 like 1)
- NAA25 (N-alpha-acetyltransferase 25, NatB auxiliary subunit)
- TAB3 (TGF-beta activated kinase 1 (MAP3K7) binding protein 3)
- NAPSA (napsin A aspartic peptidase)
- NCKAP1 (NCK associated protein 1)
- CXCL8 (C-X-C motif chemokine ligand 8)
